Organism: Homo sapiens
Source: Harmonizome dataset DISEASES Text-mining Gene-Disease Association Evidence Scores 2025
Set type: disease
Association: gene-disease associations from automated text-mining of biomedical literature
Measurement: association by text-mining

Genes (625):
LTF, CSN1S1, CSN2, IL1B, NUCB1, HP, IL6, TNF, TLR4, SETBP1, TLR2, CXCL8, LALBA, OGA, PPP3CA, FUT2, OXT, IL10, ALB, IFNG, CSN3, PLK4, NFKBIA, EPHX2, PRL,
MPO, LPO, SELENOO, NPFFR2, CD4, ERV3-1, ERVFRD-1, MYD88, IL1A, SHC2, GUK1, LBP, ERVW-1, GH1, STX2, IL17A, DGAT1, PTGS2, DEFB105A, EDNRB, SERPINH1, GPX3, NANP, NFKB1, STX1A,
IL4, MSRA, GAPDH, CCL5, CD8A, GPX7, PGLYRP1, TLR6, GPX2, GPX8, GPX6, GPX5, CLDN3, TMEM154, OCLN, S100A7, SAA2, ACTB, CXCR1, INS, IL2, ITGB2, SELENON, MSRB1, SELENOK,
SAA1, AKT1, TGFB1, CDK2AP1, IGF1, TPI1, CCL2, CXCL2, DEFB107A, BTN1A1, PLG, CCL20, ORM1, DFFA, S100A12, STAT5A, CRP, HMOX1, ORM2, TLR1, NOD2, SELL, CXCL6, C3, CAMP,
TRAPPC9, SLC11A1, ZNF613, CASP3, HSPD1, FN1, PGR, TJP1, LY96, IL18, PIK3CG, ESR1, NLRP3, STAG1, ERBB2, DEFB103A, CXCL1, CXCL3, PIK3CB, JUN, PIK3CD, CASP1, PXDN, PIGR, PXDNL,
EPHA4, PIK3CA, NEU1, CP, STAT3, RPS9, NR4A1, MUC1, UXT, DEFB1, FEZF2, DENND2B, BLNK, MTOR, PPARG, CD248, TF, BCL2, CACNA2D1, CCDC6, GLS2, TRAF6, NR3C2, NFKBIZ, NFE2L2,
SEMA5A, LRRC75A, FASN, EGF, PRLR, GPAT4, LYPD2, CFB, ITGAM, ST8SIA2, ANKRD60, GC, NOD1, ACACA, SOCS2, STAT5B, CSF2, ARHGAP39, MFGE8, CD14, A2M, CTRB1, DEFB110, TLR3, GUCY2D,
SOCS3, CTRB2, TBL1X, JAK2, GHR, EDN3, CBS, NDUFA9, GNRH1, SERPINA1, SELENOW, CTSB, DEFB105B, CSF3, CCL4, APP, CCK, CXCL10, IRAK1, PCDH8, LCORL, LEP, GPT, ICAM1, MDH2,
IL22, MSRB2, TUB, TIRAP, MAPK3, MMP9, CXCR2, BAX, STAT1, DEFB4A, XDH, CCL3, NQO1, IREB2, TBC1D24, SCGB1A1, LDHAL6A, ITIH4, TP53, PTPRC, ANXA5, CLDN1, SELENOV, IL5, ESPNL,
SPEM3, KRT18, CYP19A1, SREBF1, SPP1, IL13, FOS, TLR9, IL17F, CCR5, LDHAL6B, EXOC1, NCF4, TXNDC12, SLPI, TLR5, CXCL5, C4orf54, TGFB2, MAPK8, ABCG2, CLDN7, CASP9, LYNX1, CWC22,
TXNRD2, BRCA1, LDHC, BPIFA3, RELA, NAT9, CD36, MSTN, MGST1, C4A, B4GALT1, ERMAP, KEAP1, POMC, PRG2, IFNB1, IKBKB, POTEF, LCN2, TLR10, SCD, HCAR2, TXNL4B, CXCL14, VTN,
MEGF11, LYPD4, YWHAZ, GPAM, LGALS3, C5AR1, IRF3, SCARB1, AHR, ELF5, IL1R2, HECA, CCR1, BTNL3, IRAK4, CYCS, BTN2A2, ACE, CDH1, JCHAIN, TTC23L, CHUK, HSPA4, SCARB2, UBAC1,
ACSL1, ENO1, LYZ, SOCS1, SIRT1, DEFB112, PLIN2, EDNRA, BTNL8, SLC4A4, AMY1B, NOS2, FABP3, LY6K, UGDH, BTNL9, AMY2A, FGB, CCNYL1, AMY2B, VWF, MYL10, CARD6, IL1R1, DCK,
ITGAL, PTX3, BTN3A3, TXNRD1, SDCBP, C21orf91, SOD2, VIM, IRF1, CD68, NCKAP5, ADIPOQ, TLR8, TNFAIP3, ELN, TOLLIP, IL1RN, ITPRID2, LPIN1, GDF9, LPL, CD44, CTSS, DIO2, PPARA,
BTN3A2, CD40, B2M, CLDN4, DEFB136, DEFB130B, MYOM2, SLC37A1, BTN2A1, R3HCC1L, VPS11, SLURP1, SPEM2, PTGS1, WDR70, PPP4R3C, HSPA5, ACSS2, SPEF2, SLC2A1, CTSD, FCGRT, SAA4, DNAJC28, NKRF,
EGFR, OSBPL2, MAST3, TLR7, GPX4, C4BPA, CR2, CASP8, FGA, BTN3A1, RAD51, MAF, HIF1A, IFNA1, CHD7, OXA1L, KLHL29, MECR, PLA2G1B, VCAM1, FPR2, FAM227B, ELANE, FGF2, ADAMTS2,
MMP2, SELENOS, IL10RA, GK2, CLEC7A, MBL2, NCF1, CD163, KRT14, HSPA1B, PLXNC1, NKIRAS2, NFKB2, TNFRSF1A, GK, CYP24A1, ASIP, HMGB1, TYRP1, IGF2, PDHB, TRAPPC13, CLPP, SERPINF2, LIPI,
SRC, MAS1, LIFR, ANGPTL2, S100A9, LY75, SDHA, LY75-CD302, MRPL39, PPARGC1A, RPL7, GSDMD, FOXP3, AOAH, CD86, ITGB6, GSR, CEL, LAP3, TTC9, PRNP, KIT, ATP1A1, CKM, HSPA1A,
MX2, LDHA, CTNNB1, PON1, MROH1, DNMT1, MARCHF3, SLC27A6, GUSB, CXCL9, SELE, DEFB116, CYP27B1, CLU, ALOX15, MTHFSD, SPATA17, PPIA, HCK, LOX, NCAPG, MX1, LRRC66, ANKRD54, CEACAM18,
CD209, LGALS1, IGFBP5, ST3GAL4, FBRSL1, UFL1, OSMR, ZC3H12A, MERTK, HSP90B1, SLC30A2, FTH1, MPLKIP, CKB, H3-3B, HERC3, IGF1R, AKTIP, GALE, TGFA, C1QTNF3, ISG15, ACOD1, GCLM, IRAK2,
TXN, BRCA2, CKMT2, ACOT4, GCG, CKMT1B, NFKBID, DNAH8, TMC6, SPI1, AANAT, PTGES, PAEP, C8A, CSF1, VDAC1, FBXO30, ITGA9, CD2, INSIG1, CISH, TNFRSF6B, PIK3C3, GCLC, IL33,
CDC27, RSAD2, TNFSF13, PTH, EIF2AK3, MT1A, ARG1, CWC15, ADGRB3, VAT1L, STAT6, CXCL12, ADCY10, TMEM53, PYCARD, IL7, CASP4, TTR, H3-5, CYP1A1, TECRL, HSP90AA1, FCGR3B, KNG1, GCSAML,
CAVIN2, FCGR3A, GLB1, KRT5, VOPP1, SOD1, DUT, H3-4, APOA1, FGF7, H3C12, SPEG, SLC36A1, CD80, MT1E, MGST2, IRF7, ITGAX, SIRPA, MYOZ3, H3C13, CHI3L1, DYDC1, CXCR4, A1BG,
CREB1, CALHM3, ARPC4, CCND1, MATK, COL1A1, MYH14, PGLYRP4, EPS15L1, DSG1, IL6R, HAMP, S100A8, CCL28, SYT10, ARG2, HSPA6, CFAP206, ATP1A4, NFKBIE, ADAMTS3, ZNF34, FGF5, ATP6V1D, IL2RA,
SLC26A3, SLC15A5, BPI, TRIM5, ADAM10, SLC33A2, TRAM1L1, MAPK14, FBL, IDO1, THBS1, DAB2, SLC25A6, PTEN, RELB, PPARD, SMIM5, LHFPL2, FTSJ3, GNG2, ZNF717, C4B, FAM228B, CRYZ, C1S

Gene set: Mastitis
